cellular detoxification of copper ion
Mus musculus, Gene Ontology annotations

Any process that reduces or removes the toxicity of copper ions in a cell. These include transport of copper cations away from sensitive areas and to compartments or complexes whose purpose is sequestration.

Identifier: GO:1990880
Parent terms: is a detoxification of copper ion; is a cellular detoxification of metal ion; part of cellular response to copper ion
Aspect: biological process
Evidence codes: IEA electronic annotation; ISO sequence orthology

Genes annotated directly (1):
- Atp7b (ATPase, copper transporting, beta polypeptide): involved in, IEA; ISO
